Organism: Rattus norvegicus
Source: Rat Genome Database disease ontology annotations
Evidence codes: ISO sequence orthology

Genes annotated directly (1):
- Hacd1 (3-hydroxyacyl-CoA dehydratase 1): ISO from OMIM; ISO from ClinVar PMID:16199547

Disease: Congenital Myopathy 11
An autosomal recessive skeletal muscle disorder characterized clinically by severe hypotonia apparent at birth, resulting in early feeding problems, motor delay, and walking difficulties. Caused by homozygous or compound heterozygous mutation in the HACD1 gene on chromosome 10p12.
Identifier: DOID:9000525
Synonyms: CMYO11; CMYP11; HACD1-RELATED CONDITION; MYONP; Nonprogressive Congenital Myopathy
Parent terms: is a congenital myopathy
